Kinase: PAK4 (p21 (RAC1) activated kinase 4)
Species: Homo sapiens
Database: KEA3, PTMsigDB library
Content: substrates from PTMsigDB

Substrates (11):
- PXN (paxillin)
- ARHGEF2 (Rho/Rac guanine nucleotide exchange factor 2)
- ITGB5 (integrin subunit beta 5)
- WASL (WASP like actin nucleation promoting factor)
- STMN2 (stathmin 2)
- ESR1 (estrogen receptor 1)
- RAN (RAN, member RAS oncogene family)
- PAK4 (p21 (RAC1) activated kinase 4)
- CTNNB1 (catenin beta 1)
- TP53 (tumor protein p53)
- LIMK1 (LIM domain kinase 1)
